PMC8073382-genes-12-00603.nxml--NTRK2 NTRK2
Homo sapiens, Enrichr library Rummagene kinases

Study: PMC8073382
Set type: gene sets mined from supplementary tables of open-access papers
Resource: https://rummagene.com/

Genes (10):
- PPARG (peroxisome proliferator activated receptor gamma)
- POMC (proopiomelanocortin)
- PCK1 (phosphoenolpyruvate carboxykinase 1)
- PHF6 (PHD finger protein 6)
- PCSK1 (proprotein convertase subtilisin/kexin type 1)
- PTEN (phosphatase and tensin homolog)
- SIM1 (SIM bHLH transcription factor 1)
- PAX6 (paired box 6)
- SH2B1 (SH2B adaptor protein 1)
- PRKAR1A (protein kinase cAMP-dependent type I regulatory subunit alpha)
